# Acrocallosal Syndrome

Organism: Homo sapiens
Source: Harmonizome dataset DisGeNET Gene-Disease Associations
Set type: disease
Association: gene-disease associations curated from genetic association studies
Measurement: genetic association by data aggregation from genome-wide association and other genetic association studies

A syndrome that is an autosomal recessive disorder, which is characterized by corpus callosum agenesis, polydactyly, multiple dysmorphic features, motor and mental retardation. (Human Disease Ontology, DOID_9250)

Genes (9):
- BBS2 (Bardet-Biedl syndrome 2)
- BBS4 (Bardet-Biedl syndrome 4)
- FOXG1 (forkhead box G1)
- GLI3 (GLI family zinc finger 3)
- KIF7 (kinesin family member 7)
- L1CAM (L1 cell adhesion molecule)
- SUFU (SUFU negative regulator of hedgehog signaling)
- TICRR (TOPBP1 interacting checkpoint and replication regulator)
- TP53 (tumor protein p53)

Link: https://www.disgenet.org/browser/0/1/0/C0796147
